Organism: Homo sapiens
Source: Harmonizome dataset TargetScan Predicted Conserved microRNA Targets
Set type: microRNA
Association: target gene-microRNA associations predicted using conserved miRNA seed sequences
Measurement: association by computational motif search

Genes (298):
FEM1C, ZFHX3, JUN, CNNM4, BTAF1, ROBO1, YME1L1, INTS2, WTAP, NSD3, TWF1, ZFHX4, SLC6A6, GAD2, HIF1A, STC2, RIT1, HMGB3, MRTFB, COL3A1, ZFR, CDK17, RASA3, SOWAHC, BAG4,
C1orf52, ALKBH4, DBF4, WWC3, IGDCC3, SP8, KLHL3, TBL1XR1, EIF1, GLIS3, SDCBP2, KANSL1, SH3KBP1, AIMP1, SLC9A9, NECAB1, NYX, FGB, KCNE4, MIER1, PAPPA, HNRNPU, RASGEF1A, CSNK1A1, CSDE1,
FLT1, TUT4, CHD6, TMEM123, RBM20, VAPB, GABRA6, CA10, PITPNM3, TMEM200B, ABCC4, METTL14, TMEM178A, LBH, MEIS1, TOR1AIP2, SRSF1, NBEAL1, ABTB2, MARCHF6, PRKAB2, SREK1, AGO1, RAB2A, SNX13,
EIF4E3, BEND6, FOXG1, PANK3, NAA15, SPATA3, UBP1, RAB33B, COL4A4, RANBP2, ARHGEF39, EFR3B, RAB39B, MAPK13, CAPN14, ANKH, CEP20, LSM14A, VPS41, PAIP2, EIF5A2, SEPSECS, ASXL2, CYRIA, COX6C,
PPP4R1, RANBP6, SPPL3, MARCHF7, UBE2B, PRR14L, TAB3, NRXN3, ERI1, INTS6, RBM15B, PHF24, LAMTOR1, UNC5D, CERS6, IGDCC4, NCSTN, JOSD1, ZNF618, KMT2E, XPR1, KLHL24, KCNE1, PTGFRN, PLEKHA1,
PUM2, LIMK1, SLC12A2, MAB21L2, CMBL, STOM, DZIP3, SYNM, BCL11B, GPRIN1, HS2ST1, MYT1L, IRAG1, CHL1, RCHY1, PIK3R3, ZSWIM5, KIF3C, IRX2, FYCO1, DPP10, PARP12, PODXL, ILK, GPR68,
BMP7, KIAA1217, SPRED1, EFNB2, ERC2, FAM161A, HP1BP3, KCNJ11, AFAP1, DNAJA2, SUN2, PDS5A, ASB8, TSC22D2, CCPG1, ARCN1, MAP4K4, ELAVL2, RBM24, ZMYM3, C1orf21, PPP1CB, PIK3R1, NEO1, STYX,
DBT, TACSTD2, RPGRIP1L, ARHGAP36, GFAP, TRMT1L, EIF2S1, RCOR3, PDE4D, RCOR1, FERRY3, BTG1, USP25, PALM2AKAP2, MMAB, MYH9, ATP2A1, CBFA2T3, YLPM1, ANKRD46, IKZF2, SBNO1, RANBP3, VMA21, SYT6,
FBN1, BCL11A, ANGPT2, TMEM135, CNTD1, TRIB2, DPYSL3, RBM12, SMG1, GABBR2, AMMECR1, PDSS2, NR2F2, TLK1, BTBD9, DACH1, BACH2, RBMS3, MATR3, TLN2, LOC100130357, ADAMTS5, SLF2, ITGB8, TLR4,
EOLA1, KLHL28, SDK1, APBB2, YWHAZ, ENC1, DCUN1D3, JADE2, PGPEP1, ZFP36L1, TRIM44, TMX1, PGP, RALGAPA2, TRIM2, COA7, NPTX1, CES3, CPT1A, FYTTD1, DNM3, LINC03040, ILRUN, PRICKLE2, SCN5A,
SIK3, MON2, GRSF1, ZBTB7A, GPD1, CLOCK, ENAH, SLC39A9, AKAP13, TET3, TFRC, CSRNP3, SLAIN2, CBX5, RIOX2, BNC2, MAP3K2, IP6K1, SAMD12, STRN, MRO, RUNX1T1, FGF12, BCLAF1, OSBPL8,
ESRRG, ZBTB38, PTGR3, ACVR1C, SPTY2D1, NFAT5, ONECUT2, S1PR3, HLF, SOCS6, PDK3, ZC3H7B, FZD4, TENT5A, FOXO3, TMEM178B, TRMT9B, EIF5, NKD1, PARVA, CACUL1, KIAA0040, VPS53

Gene list: hsa-miR-4504
Link: http://www.targetscan.org/cgi-bin/targetscan/vert_70/targetscan.cgi?mirg=hsa-miR-4504
